Organism: Homo sapiens
Source: Harmonizome dataset DGIdb Drug Targets 2026
Set type: drug
Association: protein-drug associations by data aggregation and curation
Measurement: association by data aggregation

Genes (47):
SMARCB1, AURKA, CCNE1, SMARCA4, SRPK1, FER, BRSK1, RB1, TNK2, PRKACA, CSNK2A1, EPHA2, GRK5, PDPK1, PIM3, LTK, FRK, AURKB, LIMK1, CDK8, SLK, PLK4, PTK2, RPS6KA3, BLK,
LRRK2, ROS1, CLK4, NTRK3, ERBB4, KRAS, NTRK2, MYC, SRC, LCK, BTK, NTRK1, ABL1, RET, FLT1, FGFR3, FLT3, FGFR1, ERBB2, KDR, YES1, EGFR

Set: ALISERTIB
Link: https://dgidb.org/results?searchType=drug&searchTerms=ALISERTIB
